Organism: Homo sapiens
Source: MSigDB 2026.2.Hs, WikiPathways

Members (24):
- UGT2A2 (UDP glucuronosyltransferase family 2 member A2)
- SULT1E1 (sulfotransferase family 1E member 1)
- HSD17B3 (hydroxysteroid 17-beta dehydrogenase 3)
- CYP19A1 (cytochrome P450 family 19 subfamily A member 1)
- CYP2C19 (cytochrome P450 family 2 subfamily C member 19)
- UGT2B7 (UDP glucuronosyltransferase family 2 member B7)
- HSD17B4 (hydroxysteroid 17-beta dehydrogenase 4)
- HSD17B7 (hydroxysteroid 17-beta dehydrogenase 7)
- HSD17B1 (hydroxysteroid 17-beta dehydrogenase 1)
- CYP3A7 (cytochrome P450 family 3 subfamily A member 7)
- HSD17B2 (hydroxysteroid 17-beta dehydrogenase 2)
- CYP1B1 (cytochrome P450 family 1 subfamily B member 1)
- COMT (catechol-O-methyltransferase)
- CYP3A4 (cytochrome P450 family 3 subfamily A member 4)
- CYP1A2 (cytochrome P450 family 1 subfamily A member 2)
- HSD17B14 (hydroxysteroid 17-beta dehydrogenase 14)
- UGT1A8 (UDP glucuronosyltransferase family 1 member A8)
- CYP2C9 (cytochrome P450 family 2 subfamily C member 9)
- CYP3A5 (cytochrome P450 family 3 subfamily A member 5)
- CYP2C8 (cytochrome P450 family 2 subfamily C member 8)
- HSD17B10 (hydroxysteroid 17-beta dehydrogenase 10)
- HSD17B8 (hydroxysteroid 17-beta dehydrogenase 8)
- AKR1C3 (aldo-keto reductase family 1 member C3)
- UGT1A10 (UDP glucuronosyltransferase family 1 member A10)

Gene set: WP_ESTROGEN_SYNTHESIS_AND_METABOLISM
Estrogen synthesis and metabolism
Exact source: WP5276
